Organism: Mus musculus
Source: miEAA, GO Annotations indirect mature

microRNAs (31):
- mmu-miR-363-3p
- mmu-miR-298-5p
- mmu-miR-1199-5p
- mmu-miR-883a-3p
- mmu-miR-804
- mmu-miR-3474
- mmu-miR-669f-3p
- mmu-miR-5135
- mmu-miR-883b-3p
- mmu-miR-759
- mmu-miR-3473c
- mmu-miR-153-3p
- mmu-miR-709
- mmu-miR-137-3p
- mmu-miR-20a-5p
- mmu-miR-106a-5p
- mmu-miR-93-5p
- mmu-miR-539-3p
- mmu-miR-363-5p
- mmu-miR-3088-3p
- mmu-miR-139-5p
- mmu-miR-3089-5p
- mmu-miR-433-3p
- mmu-miR-92a-3p
- mmu-miR-1195
- mmu-miR-3082-5p
- mmu-miR-665-3p
- mmu-miR-876-5p
- mmu-miR-17-5p
- mmu-miR-381-3p
- mmu-miR-664-3p

microRNA set: regulation of protein complex stability (GO:0061635)
